# HSD17B4

Organism: Homo sapiens
Source: miEAA, NPInter mature

microRNAs (38):
- hsa-miR-101-3p
- hsa-miR-103a-2-5p
- hsa-miR-1184
- hsa-miR-1205
- hsa-miR-1262
- hsa-miR-142-3p
- hsa-miR-143-3p
- hsa-miR-144-3p
- hsa-miR-146a-3p
- hsa-miR-148b-3p
- hsa-miR-15b-5p
- hsa-miR-16-1-3p
- hsa-miR-17-3p
- hsa-miR-182-3p
- hsa-miR-1976
- hsa-miR-20b-3p
- hsa-miR-2116-3p
- hsa-miR-214-5p
- hsa-miR-298
- hsa-miR-30c-1-3p
- hsa-miR-30c-2-3p
- hsa-miR-3168
- hsa-miR-324-3p
- hsa-miR-331-3p
- hsa-miR-34b-3p
- hsa-miR-374a-3p
- hsa-miR-374b-3p
- hsa-miR-450b-3p
- hsa-miR-496
- hsa-miR-498-5p
- hsa-miR-507
- hsa-miR-509-3-5p
- hsa-miR-509-3p
- hsa-miR-544a
- hsa-miR-557
- hsa-miR-576-3p
- hsa-miR-580-3p
- hsa-miR-7-2-3p
